Ovary OVCAR-8/ADR BTO:0004189 3h P003847-1
Homo sapiens, Enrichr library ProteomicsDB 2020

Set type: proteins with high abundance in a cell line or tissue by mass spectrometry
Resource: https://www.proteomicsdb.org/

Genes (157):
SARS1 SERPINB2 PHF12 FLNC PLAC8 CASZ1 PTGES3 PHGDH ANXA5 IGFBP5 TTC21B MAFF MANSC1 ALB PPP1R14C ACTR1A RTTN LMTK2 KDM6A MAGOH RLIG1 RIPK1 CDA CHORDC1 SNX24
CEP41 ARHGAP39 PACSIN3 SLC7A5 CYC1 KRT5 RAB40C SENP6 ELOC SULT1A3 FCER1G CLIC4 AFP ACAD9 LRRC8C RPS12 MACROH2A2 LSM1 CIRSR SLC35A3 GDA ADAT1 HBA2 RPL27 ZBTB2
NRAS CAV2 POLI RPL38 UCHL1 TBX3 H4C9 PHF21A PIGT ILF2 AHDC1 YWHAE HNRNPF EPC1 NDEL1 CD59 LATS1 SERPIND1 TRIO FZD6 VPS13D TRMT11 SYNCRIP USP40 TIMP3
RBMS1 POSTN PRKD1 FADS3 DHX30 KRT6A TPCN1 EPHA2 HIF1AN RPL5 MBOAT2 PLXNA2 ITGB8 GTF2IRD1 CTPS1 RPL14 FHL2 BCOR PDK2 FAAP100 G3BP1 LARP6 GNG12 PLCB4 TUBB6
SH3RF1 APOB F2 PLAUR PABPC1 EPDR1 KRT14 SLC2A6 CSNK1G1 METTL2A FBLN1 SERPINF2 CNBP CAV1 SAC3D1 SIK2 CAND2 MYO1C FBXO11 NEDD8 CBFA2T2 LYST BANF1 STARD13 REST
CAP2 SERPINC1 B3GLCT SNX14 JUN NOCT PRPF19 CSPP1 TRERF1 TNRC18 TLE1 RBMS2 CLGN NACA DIABLO FOSL1 ARPC5L SREBF2 ACTN1 TNRC6C EVI5 LRRC14 TUBA1C FGF2 INA
APOC3 RGL2 NT5E TPBG BARD1 POP5 RCE1
